Organism: Homo sapiens
Source: Harmonizome dataset GeneRIF Biological Term Annotations
Set type: biological term
Association: gene-biological term associations from literature-supported statements describing functions of genes
Measurement: association by literature curation

Genes (76):
ABCB1, TLR10, TLR8, CX3CL1, CTNNB1, CX3CR1, LIFR, EPHA2, PTK2, SLPI, PAX8, MICA, CHRNA7, BRCA1, TLR7, AQP9, RGS16, LIF, CALB2, NEWENTRY, PAEP, PGR, TGFB1, INHBA, MUC1,
BCL2, DEFB4A, ERBB2, DEFA5, ESR1, HOXA11, LMAN1, PTGS1, TP53, VEGFA, IL1B, CXCR2, EDNRA, PTGS2, TGFBR1, FLT1, NKX2-1, NR5A1, PRLR, IL1R1, CCNE1, SERPINA6, FAAH, BRCA2, SCGB1A1,
CD44, GAB2, TGFBR2, TLR9, CDKN1B, IL10, ABCC2, NOS2, EDNRB, OLFM1, MIR182, INHA, CDKN2A, CXCL8, IL13, TGFB2, CDH2, AR, AKR1C3, CNR1, CDH1, PI3, PTGIS, CXCL13, IL6R,
PROKR1

Gene list: fallopian
